Organism: Homo sapiens
Source: Harmonizome dataset CCLE Cell Line Gene CNV Profiles
Set type: cell line
Association: gene-cell line associations by copy number variation of gene across cell lines
Measurement: copy number variation by microarray

High copy number (791):
CHIC1, CDX4, MAGEE2, NAP1L2, PBDC1, RLIM, ZDHHC15, XIST, TTC3P1, ABCB7, MAP2K4P1, TSIX, PHKA1, HTR1A, MIR374A, MIR545, ZCCHC13, SLC16A2, MIR384, MAGEE1, SMIM15, MIR3134, GAP43, MEPE, HDAC8,
MIR374C, MIR374B, NEXMIF, JPX, MIR421, LSAMP, ZSWIM6, PPIG, PHOSPHO2, CFAP210, TMLHE, CHM, DACH2, MIER3, SETD9, CLIC2, FTX, CYSLTR1, MECP2, MIR718, IRAK1, NAA10, RENBP, HCFC1, TMEM187,
MIR3202-1, MIR3202-2, KLHL23, PHOSPHO2-KLHL23, NDUFAF2, GALNT15, UBE2DNL, POF1B, ZNF711, RAB39B, MTCP1, CMC4, FUNDC2, BRCC3, EMD, POU3F4, RPS6KA6, HDX, CYLC1, MAP3K1, TKTL1, ARHGAP4, OPN1MW, TEX28, OPN1MW2,
OPN1LW, SSB, METTL5, METTL8, DCAF17, GORASP2, GAD1, SP5, LINC01124, MYO3B, SATL1, APOOL, GPBP1, F8, SMIM9, CTAG2, IKBKG, SLC10A3, G6PD, FAM3A, TAFAZZIN, DNASE1L1, RPL10, SNORA70, UBL4A,
PLXNA3, LAGE3, FAM50A, GDI1, ATP6AP1, ACTBL2, FLNA, MIR4329, AMOT, GAPT, CYBRD1, TLK1, UBR3, PLK2, MPP1, SNORA56, GAB3, DKC1, SNORA36A, MIR664B, LHFPL1, SLC25A12, DYNC1I2, ROR2, OCIAD1,
OCIAD2, TIMD4, HAVCR1, HAVCR2, VBP1, MAGEC2, CWH43, GARIN3, MED7, ITK, CYFIP2, FNDC9, RTL4, ITGA6, GPR155, METAP1D, HAT1, DLX1, DLX2, MAGEC1, MAGEC3, SPANXN4, SCRN3, SP3, LINC01305,
CIRSR, SP9, UPRT, PDK1, RAPGEF4-AS1, NAP1L6P, PABPC1L2A, OLA1, SPANXN3, RAPGEF4, ANKRD36, MIR2114, MAMLD1, CDCA7, MAP3K20, MAP3K20-AS1, MIR4791, KCNH8, EOLA2-DT, SATB1, EOLA2, MTM1, LINC00161, LINC00314, MTMR1,
LRRC37A3, LOC339862, CD99L2, HMGB3, MIR4330, ASMT, AKAP17A, CD99P1, CD99, LINC00102, MAGEA8, XG, PLCXD1, GTPBP6, VMA21, GPR50, PRRG3, FATE1, CNGA2, MIR452, GABRE, MAGEA4, MAGEA5P, MIR105-2, MIR767,
MIR105-1, ZBED1, DHRSX, SHLD2P1, LINC00685, FAM226A, FAM226B, PTEN, MAGEA10, LOC100533997, MAGEA12, MAGEA3, CSAG1, MAGEA6, CETN2, PNMA5, PNMA3, IL3RA, CRLF2, MIR3690, ASMTL-AS1, SLC25A6, CSF2RA, TXNDC9, APOH,
STARD3NL, PRR29, AOAH-IT1, PPP2R3B, PASD1, ICAM2, ERN1, HERPUD2, MIR1200, AOAH, STRADA, LIMD2, LOC729683, GH2, TCAM1P, CSH2, GH1, CD79B, CSH1, PLEKHM1P1, GABRQ, NSDHL, ASMTL, P2RY8, PSMD12,
SHOX, MATCAP2, GPR141, SFRP4, EPDR1, NME8, ANLN, TACO1, SCN4A, GNA13, AMZ2P1, MIR634, EEPD1, SEPTIN7, DPY19L2P1, TTTY15, CA4, PSMC5, CCDC47, FTSJ3, DDX42, SMARCD2, NEUROD6, CSHL1, AXIN2,
GABRA3, LOC401324, HELZ, ZFP92, HAUS7, MAGEA1, ZNF275, DPY19L1, EIF5B, LYG1, NPSR1-AS1, NPSR1, MAP3K3, RGS9, GARS1, LOC401320, GGCT, COPS4, PLAC8, SNORD104, SNORA50C, INMT, CRHR2, NOD1, KPNA2,
ELMO1, SCARNA20, DKFZP586I1420, PPP1R17, ADCYAP1R1, ARHGAP27P1, TBX20, IRX3, CYB561, KCNH6, ACE, TREX2, ZNF185, HPSE, COQ2, GPAT3, AQP1, MILR1, GHRHR, POLG2, MIR5047, MIR3064, DPH3, OXNAD1, REV1,
ELP4, SSR4, SRPK3, PLXNB3, IDH3G, BCAP31, ABCD1, PRR15, NT5C3A, STARD7-AS1, PDZD4, PECAM1, L1CAM, RP9P, AMPH, SNTB2, CACNG5, MTURN, FKBP14, PLEKHA8, NOL11, SNORA38B, SCRN1, MPLKIP, TBX2,
DDX5, MIR550B1, MIR550A1, MIR4737, RNFT1, WFDC21P, THAP9-AS1, LOC653653, KBTBD2, MIR550A2, ZNRF2P1, LINC00997, MIR550B2, MIR3943, LSM5, TBC1D3P1-DHX40P1, C7orf25, MRPL32, PSMA2, CHCT1, LOC100130673, ITPRID1, ZNRF2, AVL9, SEC31A,
LIN54, SCD5, MIR575, LINC00575, INMT-MINDY4, MINDY4, CDK13, MRPS18C, HELQ, ABRAXAS1, CXCL12, HACL1, SALL1, LOC646999, YAE1, RALA, BMPER, THAP9, UTP4, MIR140, VPS41, TMEM127, CIAO1, STARD7, AVPR2,
VPS4A, CFAP144P1, NIP7, COG8, TMED6, PDF, DCAF7, LINC00265, HNRNPDL, ENOPH1, C17orf58, BPTF, HNRNPD, WIPF3, LOC100506497, TRIL, DPY19L1P1, PRPS1L1, PPM1D, SNX13, CASC16, LINC02875, TMEM150C, JAZF1-AS1, LOC643802,
CEP95, HEATR6, PDE1C, MIR3127, IRX5, CRNDE, IRX6, NACA2, TBX4, AKTIP, BMP3, PRKG2, RP9, MIR563, SP4, HNRNPA3P1, ANKRD39, ANKRD23, CNNM3, SEMA4C, LOC100130539, CNNM4, LINC01088, RPGRIP1L, NKX6-1,
C2orf92, TMEM196, TERF2, LINC00919, LINC02911, CPVL, SP8, RPL23P8, TMEM208, FBXL9P, INHBA-AS1, INHBA, ABCB5, GLI3, ZNF485, ZNF32-AS1, ZNF32, ZNF32-AS2, ZNF32-AS3, MIR4656, AP5Z1, PRKCA, FKBP9, SNRNP200, TEX2,
FGF5, LINC00840, FOXK1, LINC00619, PARP8, EMB, LPCAT2, CAPNS2, ZDHHC4, MMP2, GNRHR, UBA6-DT, CACNG4, FERD3L, ZNF853, INTS15, STAP1, CDCA7L, ZNF12, TOX3, GNAO1-AS1, LOC283856, ANKRD28, CYB5B, INTS2,
TIMP4, PPARG, SMURF2, SYN2, MIR1538, BTD, HOXA1, HOTAIRM1, HOXA2, USP32, NOB1, NQO1, APPBP2, TBC1D3P2, LMAN2L, FER1L5, TANC2, HSP90AB3P, MARCHF10, CENPC, MIR339, ENKD1, C16orf86, RAPGEF5, GFOD2,
LINC00841, FAM178B, CES4A, ACTR1B, COX5B, POLR1F, MIR3146, POU6F2-AS1, ZFP90, CDS1, TFAMP1, PSMG3-AS1, PSMG3, EXOC3L1, MATCAP1, NOL3, HSF4, FBXL8, B3GNT9, E2F4, MIR328, ELMO3, TRADD, PHAF1, CES2,
CLEC3A, ZAP70, DPEP3, SLC12A4, DPEP2, DDX28, CTRL, MACC1-AS1, DMP1, TMPRSS11D, DSPP, CHTF8, HAS3, MACC1, MIR4451, SLC6A2, ITPRIPL1, NCAPH, GRID2IP, FAM220A, RAC1, KDELR2, CES1P2, RNF216P1, RADIL,
PAPOLB, ABCG2, PDP2, CA7, CDH3, RBAKDN, RBAK, RBAK-RBAKDN, CACNG1, CES3, MKRN2OS, UBA6, TSEN2, PMS2CL, CPNE2, MMD2, CETP, NLRC5, FTO, CYTH3, MIR148A, RPS6KB1, MIR3935, CIAO2B, WWP2,
CDH16, RRAD, TWIST1, IBSP, TAX1BP1, MICALL2, NFAT5, PITPNC1, SNX10, CSGALNACT2, HOXA11, HOXA13, HOTTIP, HOXA11-AS, RASGEF1A, CBX3, HOXA9, HOXA10-AS, HOXA3, HOXA4, HOXA5, MIR196B, HOXA10, HOXA-AS3, HOXA10-HOXA9,
HOXA7, HOXA6, KIAA0087, LOC441204, AGRP, RIPOR1, PKD2, HNRNPA2B1, ARID5A, KANSL3, LINC02860, JAZF1, GPR146, APOOP5, GPER1, GK2, NAA11, NFE2L3, MED13, BRIP1, PARD6A, ACD, CARMIL2, CTCF, CARD11,
ZNF487, HERPUD1, INTS1, FXYD4, HNRNPF, EFCAB3, CBFB, MIR5705, DNAH11, TANGO6, SPP1, MAFK, TMEM184A, MIR5100, DAGLB, DUS2, CREB5, ITGB8, AIMP2, PRDM8, EIF2AK1, C4orf36, WDFY3-AS2, ZNF239, USP42,
SKAP2, LINC00989, VAT1L, KIFC3, FHOD1, SLC9A5, THAP11, NRN1L, EDC4, NUTF2, OCM, PSKH1, PSMB10, LCAT, PLEKHG4, MRM2, KRTAP10-7, NUDT1, HERC5, PIGY, PYURF, HERC6, HECW1, SLC12A3, SNX8,
PPM1K, NPY, BMS1, MIR138-2, CENPT, TSNAXIP1, DPY19L2P3, MIR550A3, ZNRF2P2, NAE1, CHN2, NEURL3, CDH1, COXFA4, SLC29A4, MT1F, MT1B, TMPRSS11A, MT1IP, MT1G, MT1H, MT1X, FTLP10, TMPRSS11B, TMPRSS11BNL,
ZFAND2A, MIOS, RPA3, ZNF815P, TMPRSS11GP, ELFN1, PAQR3, COQ9, DOK4, POLR2C, UMAD1, MIR4655, DIP2A-IT1, ZNF518B, SSR4P1, EVX1, UNCX, NUP42, HSD11B2, MRC2, PDGFA, FLJ44511, SPMIP8, GSDME, CES5A,
OSBPL3, EIF3B, TLK2, SLC7A6OS, PLA2G15, PCAT4, SLC7A6, SMPD3, PRMT7, ESRP2, NFATC3, KRTAP10-8, KRTAP12-1, KRTAP12-2, KRTAP12-4, KRTAP10-11, KRTAP10-9, KRTAP12-3, KRTAP10-12, CCL17, CIAPIN1, CX3CL1, CCL22, CCDC102A, PALS2,
NUP93, CDH11, CRPPA-AS1, BRAT1, LINC00839, ZNF37BP, LOC100506746, HSD17B13, HIBADH, TMEM131, LINC00922, CHST12, BZW2, AMZ1, WDFY3, TTYH3

Low copy number (216):
PABPC1P2, TTC21B, GALNT13, KYNU, ACVR2A, ARHGAP15, KCNH7, QTMAN, ZEB2, ZEB2-AS1, LOC100506124, TTC21B-AS1, KSR2, LOC100144595, FIGN, EVA1A, GCFC2, RNASEH1, ADI1, TRAPPC12, RNASEH1-DT, MIR4264, REG1CP, REG3A, SNAR-A1,
SNAR-C2, SNAR-C1, SNAR-C5, SNAR-A13, SNAR-A12, SNAR-A2, C6orf52, MYT1L-AS1, PXDN, IPO13, CSRNP3, COBLL1, SCN2A, SLC38A11, GALNT3, SNORA70F, GRB14, SCN3A, ARHGAP6, RPS7, SCN9A, TNC, TEX41, MIR4458HG, CFAP46,
FAM120A, LINC01249, GRASLND, LOC400940, SOX11, LINC00487, COLEC11, LINC01304, REG1B, CTNNBL1, REG3G, RSAD2, CTSV, GAS2L1P2, LOC100499484, SUGT1P4-STRA6LP-CCDC180, DCBLD2, ACP1, SLC71A3P, NBPF9, PFN1P2, LOC653513, SELENOT, MID2, SCN1A,
SILC1, P2RX7, CAVIN2, PLXDC2, CMPK2, CD5, TMEM18, LINC01115, ALKAL2, MMS22L, NR1D2, LINC00691, LRRC3B, RNF144A, TSHR, TPO, ANGPT2, SH3YL1, MIR4792, THRB-AS1, NKIRAS1, RPL15, NEK10, UBE2E1, NPAT,
MARCHF11, MCPH1, LOC100506990, ATG7, FAM110C, SLC4A7, DIAPH3, HERC1, PGAP1, SNAR-H, SPATA31C1, ZFP14, KALRN, MRPL19, MTMR2, EFHC2, MYT1L, UBE2E2, THRB, PRKG1, KLRC2, RASA1, IDS, MIR223, DGKH,
REG1A, EOLA1-DT, EOLA1, ACACA, CTNNA2, OTOAP1, IL1RAPL2, UST, IGSF3, RARB, TMEM185A, MAGEA11, MAGI2-AS3, ZNF286A, CBR3-AS1, LRRTM4, VSIG4, FOXN3, ABCC4, MSN, ABCC12, DNAJA2, CPNE4, MIR509-1, MIR509-2,
MIR510, MIR509-3, MIR890, MIR888, MIR891A, MIR891B, MIR507, MIR508, MIR506, MIR514B, SLITRK2, KHDRBS2, NETO2, RBMS3, EIPR1, ENOX2, OR13H1, TFDP3, USP26, GPC4, HDIP1, VPS35, MYLK3, ORC6, PCDHA11,
MIR892A, MIR892B, RTL3, GPT2, ARHGAP36, IGSF1, HS6ST2-AS1, CTDSPL, MIR514A3, MIR514A2, ALLC, TENT5D, LPAR4, STK26, RAP2C, ANKRD26P1, SPANXN1, PHKB, BCRP2, MIR548M, MIR4328, P2RY10, GPC3, MBNL3, SHCBP1,
NUTM2G, ZDHHC9, ITFG1, SH3BGRL, SERPINB11, SASH3, XPNPEP2, BRWD3, HMGN5, GPR174, ITM2A, FGF12, FRMD7, MIR514A1, PCDHA10, APLN

Gene set: SKMES1
